# MTERF2 (mitochondrial transcription termination factor 2)

Organism: Homo sapiens
Source: ChEA3 tissue library, pancreas
Content: genes co-expressed with the factor in samples of this tissue

Co-expressed genes (300):
COMMD3, ETFRF1, IMMP1L, TM2D1, PTS, NTPCR, COX16, CISD1, SAT2, ANAPC16, TMEM208, MTHFS, ARL3, NUDT7, MDP1, TMBIM4, KBTBD3, WASHC3, SAP18, MGST3, COMMD6, ELP4, ACYP1, C11orf71, SPRYD7,
VPS29, UQCC6, RIIAD1, NDUFC2, TRAPPC4, MRLN, CNPY2, COQ10A, ATP5MG, SVBP, SCGB2A1, POP5, RPAIN, MICOS10, SMCO4, MRPL57, SERP2, PIGBOS1, TMEM35B, MED11, PHYH, ISCA2, LAMTOR5, C1orf50, IFT43,
TMEM258, CTXN2, THYN1, MRPS14, C10orf143, ACTR10, AC007906.1, GGPS1, SENP8, COX14, CCDC28B, PFDN5, C15orf61, IFTAP, ST20, LYSMD2, LYSET, MRPS21, CRADD, CFAP68, GABARAP, NDUFA12, RNLS, CHCHD1, BLOC1S1,
RIC3, SNAPC5, CIAO2B, CZIB, MPC2, IFI27L1, CAMTA1, TMEM126A, RPL32P29, VKORC1, H2AJ, PPCS, NSL1, HPCA, TMEM126B, SRP14, RPL5P8, ELAVL4, PCBD1, C1orf122, MTIF3, RPS27L, RP11-231P20.2, NDUFAB1, RNASEH2C,
GTF2A2, ATP5IF1, TMEM186, PSTK, CYB5D2, COX4I1, DNAJC24, MED4, RPL36AL, FAM227B, PIERCE2, NAA38, RXYLT1, HDDC3, CMB9-22P13.1, NPC2, DHRS12, RNASEK-C17orf49, FXYD2, GON7, PARK7, NDUFAF1, CENPS, HSBP1, IFT25,
ZCRB1, SLIRP-OT1, BOLA2, NDUFB8, RP11-359H3.1, SFTPD, TXNDC17, ISCU, DERL2, MEAF6, IFI27L2, KLHDC9, SMIM1, ORMDL2, TMEM223, MRPS31, CTD-2287O16.1, SDHAF2, RP11-691N7.6, CHURC1-FNTB, SPCS2, RP11-87C12.2, TM2D3, RPL36A-HNRNPH2, LCMT1,
THAP2, WBP4, COQ7, RP11-435I10.4, HIKESHI, TAT, AKTIP, FFAR4, C12orf57, CTD-2574D22.6, FKBP2, TATDN3, ZMYND12, TIMM8B, C1orf53, TSTD1, BORCS5, MRPL46, FSD2, EEF1AKMT1, COA8, RABIF, SMIM10L1, BORCS7, DUT,
DPM3, OR7E47P, PFDN2, LAMTOR2, TRMT112, GNG10, TRAPPC2L, MISFA, MGMT, AL928654.7, DPCD, SKIC8, UCHL3, GLOD4, RAMAC, GABARAPL2, ETFBKMT, SERF2, UQCC4, UQCC3, RP11-465N4.2, DYRK4, SNRNP35, RP11-701H24.9, KB-1582A10.1,
NDUFC2-KCTD14, SLC5A2, AQP11, LYRM1, TRAPPC3, SDSL, PMVK, ASCL2, MESP1, MSRB2, KLF2P4, NDUFB10, ERP29, CFAP300, BOLA1, NEDD8, LYPLAL1, CWC15, SERGEF, GAPDHP72, RPL3P13, FAM161B, TIMM9, AC245100.1, CDADC1,
RP11-290O12.1, RP11-791G16.2, MRPL55, PRR4, CHMP4A, PRR13P5, TMEM219, GOLT1A, TMEM53, FXYD6-FXYD2, NDUFS5, TIMM22, COA5, TMEM256, PTPMT1, SARNP, ITGAE, BMS1P9, JTB, RP11-1099M24.7, RP11-624L12.1, LSM10, RP11-111F5.5, GLT8D2, BNIP3P37,
ZCWPW2, VAMP4, AAMDC, BBIP1, NENF, NR0B2, AC129778.2, PEBP1, ATP6V0B, RPL17P43, CMC2, ZBED11, NAP1L6P, EMC4, SYCE1L, SELENOH, SLC25A21, CDIPTOSP, FBXL9P, TMEM218, TMCO1, CMAS, ATP5MC2, RWDD3, GPX7,
TSLIG1, DYNLRB2, XXBAC-BCX105G6.12, IGSF22, UFC1, C11orf58, COX20, MED31, ARL14EP, MRPL20, MMAB, NR1I3, BCL2L10, SNX22, FLYWCH2, PDCD6IPP2, RPL23AP8, TOMM20L, RP11-266L9.4, RPL12P26, COX17, HYPK, RPL32P26, AL354828.1, GPR19
